Phenotype: increased freezing behavior
Species: Mus musculus
Database: Mouse Genome Informatics, Mammalian Phenotype annotations of single-gene genotypes
Description: an elevated display, frequency, or duration of freezing behavior
Identifier: MP:0020421
Synonyms: increased freezing behaviour
Parent terms: is a abnormal freezing behavior

Genes whose perturbation gives this phenotype (128):
- Rufy4 (RUN and FYVE domain containing 4): Rufy4<em1(IMPC)Mbp>/Rufy4<em1(IMPC)Mbp>
- Paxx (non-homologous end joining factor): Paxx<em1(IMPC)Mbp>/Paxx<em1(IMPC)Mbp>
- Rgs2 (regulator of G-protein signaling 2): Rgs2<em1(IMPC)H>/Rgs2<em1(IMPC)H>
- Mboat2 (membrane bound O-acyltransferase domain containing 2): Mboat2<em1(IMPC)Mbp>/Mboat2<em1(IMPC)Mbp>
- Tmem237 (transmembrane protein 237): Tmem237<tm1b(EUCOMM)Hmgu>/Tmem237<+>
- Prdm8 (PR domain containing 8): Prdm8<em1(IMPC)Wtsi>/Prdm8<em1(IMPC)Wtsi>
- Rnf5 (ring finger protein 5): Rnf5<tm1.1(KOMP)Vlcg>/Rnf5<+>
- Crlf2 (cytokine receptor-like factor 2): Crlf2<em1(IMPC)Mbp>/Crlf2<em1(IMPC)Mbp>
- Fzd1 (frizzled class receptor 1): Fzd1<em1(IMPC)Mbp>/Fzd1<em1(IMPC)Mbp>
- Dlx3 (distal-less homeobox 3): Dlx3<em1(IMPC)Mbp>/Dlx3<+>
- Adora2a (adenosine A2a receptor): Adora2a<em1(IMPC)H>/Adora2a<em1(IMPC)H>
- Maf (MAF bZIP transcription factor): Maf<em1(IMPC)Mbp>/Maf<+>
- Retreg2 (reticulophagy regulator family member 2): Retreg2<em2(IMPC)Ccpcz>/Retreg2<em2(IMPC)Ccpcz>
- Aopep (aminopeptidase O): Aopep<tm1b(KOMP)Wtsi>/Aopep<tm1b(KOMP)Wtsi>
- Tafa2 (TAFA chemokine like family member 2): Tafa2<em1Hssh>/Tafa2<em1Hssh> PMID:29339520; Tafa2<em1(IMPC)H>/Tafa2<em1(IMPC)H>
- Vps37a (vacuolar protein sorting 37A): Vps37a<em1(IMPC)Tcp>/Vps37a<+>
- Arhgef16 (Rho guanine nucleotide exchange factor 16): Arhgef16<em1(IMPC)Mbp>/Arhgef16<em1(IMPC)Mbp>
- Setd1a (SET domain containing 1A): Setd1a<em1Yzhg>/Setd1a<+> PMID:35245111
- Col26a1 (collagen, type XXVI, alpha 1): Col26a1<em3(IMPC)Tcp>/Col26a1<em3(IMPC)Tcp>
- Mgrn1 (mahogunin, ring finger 1): Mgrn1<em1(IMPC)Tcp>/Mgrn1<+>
- Maged1 (MAGE family member D1): Maged1<em1(IMPC)Mbp>/Maged1<em1(IMPC)Mbp>
- Tmem255a (transmembrane protein 255A): Tmem255a<em1(IMPC)Mbp>/Y
- Adprhl1 (ADP-ribosylhydrolase like 1): Adprhl1<em1(IMPC)H>/Adprhl1<em1(IMPC)H>
- Psd3 (pleckstrin and Sec7 domain containing 3): Psd3<em1(IMPC)H>/Psd3<em1(IMPC)H>
- Tcf25 (transcription factor 25 (basic helix-loop-helix)): Tcf25<em1(IMPC)Mbp>/Tcf25<em1(IMPC)Mbp>
- Id3 (inhibitor of DNA binding 3): Id3<em1(IMPC)Mbp>/Id3<em1(IMPC)Mbp>
- Nav1 (neuron navigator 1): Nav1<em1(IMPC)Mbp>/Nav1<em1(IMPC)Mbp>
- Spred1 (sprouty protein with EVH-1 domain 1, related sequence): Spred1<em1(IMPC)Ccpcz>/Spred1<em1(IMPC)Ccpcz>
- Timp4 (tissue inhibitor of metalloproteinase 4): Timp4<em1(IMPC)Mbp>/Timp4<em1(IMPC)Mbp>
- Arid1b (AT-rich interaction domain 1B): Arid1b<em1(IMPC)Tcp>/Arid1b<+>
- Agbl4 (ATP/GTP binding protein-like 4): Agbl4<em1(IMPC)Mbp>/Agbl4<+>
- Duox2 (dual oxidase 2): Duox2<em1(IMPC)Mbp>/Duox2<em1(IMPC)Mbp>
- Card11 (caspase recruitment domain family, member 11): Card11<em1(IMPC)Ccpcz>/Card11<em1(IMPC)Ccpcz>
- Rpe (ribulose-5-phosphate-3-epimerase): Rpe<em1(IMPC)Mbp>/Rpe<+>
- H1f0 (H1.0 linker histone): H1f0<em1(IMPC)Mbp>/H1f0<em1(IMPC)Mbp>
- Asic2 (acid-sensing ion channel 2): Asic2<em1(IMPC)Mbp>/Asic2<em1(IMPC)Mbp>
- Col17a1 (collagen, type XVII, alpha 1): Col17a1<em1(IMPC)Mbp>/Col17a1<em1(IMPC)Mbp>
- Swsap1 (SWIM type zinc finger 7 associated protein 1): Swsap1<em1(IMPC)Mbp>/Swsap1<em1(IMPC)Mbp>
- Il17a (interleukin 17A): Il17a<em1(IMPC)Mbp>/Il17a<em1(IMPC)Mbp>
- Irag1 (inositol 1,4,5-triphosphate receptor associated 1): Irag1<em1(IMPC)Ccpcz>/Irag1<em1(IMPC)Ccpcz>
- Dipk2b (divergent protein kinase domain 2B): Dipk2b<em1(IMPC)Mbp>/Dipk2b<em1(IMPC)Mbp>
- Phf20l1 (PHD finger protein 20-like 1): Phf20l1<em1(IMPC)Tcp>/Phf20l1<em1(IMPC)Tcp>
- Wrn (Werner syndrome RecQ like helicase): Wrn<em1(IMPC)Ccpcz>/Wrn<em1(IMPC)Ccpcz>
- Anapc7 (anaphase promoting complex subunit 7): Anapc7<tm1.1Azbi>/Anapc7<tm1.1Azbi> PMID:34942119
- Slc2a13 (solute carrier family 2 (facilitated glucose transporter), member 13): Slc2a13<em1(IMPC)Mbp>/Slc2a13<em1(IMPC)Mbp>
- Fnip1 (folliculin interacting protein 1): Fnip1<em1(IMPC)Ccpcz>/Fnip1<+>
- Ubqln4 (ubiquilin 4): Ubqln4<em1(IMPC)Mbp>/Ubqln4<em1(IMPC)Mbp>
- Fras1 (Fraser extracellular matrix complex subunit 1): Fras1<em1(IMPC)Ccpcz>/Fras1<+>
- Dennd5b (DENN domain containing 5B): Dennd5b<em1(IMPC)Tcp>/Dennd5b<em1(IMPC)Tcp>
- Sack1h (scaffolding CK1 anchoring protein H): Fam83h<em1(IMPC)Ccpcz>/Fam83h<em1(IMPC)Ccpcz>; Fam83h<em2(IMPC)Ccpcz>/Fam83h<+>
- Camkv (CaM kinase-like vesicle-associated): Camkv<em1(IMPC)Mbp>/Camkv<em1(IMPC)Mbp>
- Irs1 (insulin receptor substrate 1): Irs1<em1(IMPC)H>/Irs1<+>
- Rnase11 (ribonuclease, RNase A family, 11 (non-active)): Rnase11<em1(IMPC)Mbp>/Rnase11<em1(IMPC)Mbp>
- Dcaf8 (DDB1 and CUL4 associated factor 8): Dcaf8<em1(IMPC)Ccpcz>/Dcaf8<em1(IMPC)Ccpcz>
- Anxa13 (annexin A13): Anxa13<em1(IMPC)Kmpc>/Anxa13<em1(IMPC)Kmpc>
- Mov10 (Mov10 RISC complex RNA helicase): Mov10<em1(IMPC)Tcp>/Mov10<em1(IMPC)Tcp>
- Aspscr1 (ASPSCR1 tether for SLC2A4, UBX domain containing): Aspscr1<em1(IMPC)Tcp>/Aspscr1<em1(IMPC)Tcp>
- C4b (complement C4B): C4b<em1(IMPC)H>/C4b<em1(IMPC)H>
- Hhatl (hedgehog acyltransferase-like): Hhatl<em1(IMPC)Mbp>/Hhatl<em1(IMPC)Mbp>
- Zbtb16 (zinc finger and BTB domain containing 16): Zbtb16<em1(IMPC)Mbp>/Zbtb16<em1(IMPC)Mbp>
- Fam135a (family with sequence similarity 135, member A): Fam135a<em1(IMPC)Tcp>/Fam135a<em1(IMPC)Tcp>
- Fndc3a (fibronectin type III domain containing 3A): Fndc3a<em1(IMPC)Tcp>/Fndc3a<em1(IMPC)Tcp>
- Enpp1 (ectonucleotide pyrophosphatase/phosphodiesterase 1): Enpp1<em1(IMPC)Ccpcz>/Enpp1<em1(IMPC)Ccpcz>
- Lrfn2 (leucine rich repeat and fibronectin type III domain containing 2): Lrfn2<tm1.1Jaru>/Lrfn2<tm1.1Jaru> PMID:28604739
- Sox14 (SRY (sex determining region Y)-box 14): Sox14<em1(IMPC)Ccpcz>/Sox14<em1(IMPC)Ccpcz>
- Wiz (widely-interspaced zinc finger motifs): Wiz<em1(IMPC)Ccpcz>/Wiz<+>
- Taar8b (trace amine-associated receptor 8B): Taar8b<em1(IMPC)Mbp>/Taar8b<em1(IMPC)Mbp>
- Cacna1c (calcium channel, voltage-dependent, L type, alpha 1C subunit): Cacna1c<em1(IMPC)Mbp>/Cacna1c<+>
- Aff4 (AF4/FMR2 family, member 4): Aff4<em1(IMPC)Mbp>/Aff4<+>
- Grk3 (G protein-coupled receptor kinase 3): Grk3<em1(IMPC)Mbp>/Grk3<em1(IMPC)Mbp>
- Hs3st3b1 (heparan sulfate (glucosamine) 3-O-sulfotransferase 3B1): Hs3st3b1<em2(IMPC)Mbp>/Hs3st3b1<em2(IMPC)Mbp>
- Rtl3 (retrotransposon Gag like 3): Rtl3<em1(IMPC)Mbp>/Y
- Fbxo5 (F-box protein 5): Fbxo5<em1(IMPC)Mbp>/Fbxo5<+>
- Kcnn4 (potassium intermediate/small conductance calcium-activated channel, subfamily N, member 4): Kcnn4<em1(IMPC)Ccpcz>/Kcnn4<em1(IMPC)Ccpcz>
- Tent5a (terminal nucleotidyltransferase 5A): Tent5a<em1(IMPC)Ccpcz>/Tent5a<em1(IMPC)Ccpcz>
- Ctsa (cathepsin A): Ctsa<tm2b(EUCOMM)Hmgu>/Ctsa<tm2b(EUCOMM)Hmgu>
- Mex3b (mex3 RNA binding family member B): Mex3b<tm1b(KOMP)Wtsi>/Mex3b<tm1b(KOMP)Wtsi>
- Ablim3 (actin binding LIM protein family, member 3): Ablim3<em1(IMPC)Tcp>/Ablim3<em1(IMPC)Tcp>
- Nub1 (negative regulator of ubiquitin-like proteins 1): Nub1<tm1b(EUCOMM)Hmgu>/Nub1<tm1b(EUCOMM)Hmgu>
- Cimip7 (ciliary microtubule inner protein 7): BC048562<tm1b(KOMP)Wtsi>/BC048562<tm1b(KOMP)Wtsi>
- Ajuba (ajuba LIM protein): Ajuba<em1(IMPC)H>/Ajuba<em1(IMPC)H>
- Ddx24 (DEAD box helicase 24): Ddx24<em1(IMPC)Mbp>/Ddx24<+>
- Faf1 (Fas-associated factor 1): Faf1<em1(IMPC)H>/Faf1<em1(IMPC)H>
- Grhl2 (grainyhead like transcription factor 2): Grhl2<em1(IMPC)Mbp>/Grhl2<+>
- Fa2h (fatty acid 2-hydroxylase): Fa2h<em1(IMPC)Mbp>/Fa2h<em1(IMPC)Mbp>
- Babam1 (BRISC and BRCA1 A complex member 1): Babam1<em1(IMPC)Ccpcz>/Babam1<em1(IMPC)Ccpcz>
- Fgf23 (fibroblast growth factor 23): Fgf23<em1(IMPC)Ccpcz>/Fgf23<em1(IMPC)Ccpcz>
- Npr2 (natriuretic peptide receptor 2): Npr2<em1(IMPC)H>/Npr2<em1(IMPC)H>
- Tnip1 (TNFAIP3 interacting protein 1): Tnip1<tm1b(EUCOMM)Hmgu>/Tnip1<tm1b(EUCOMM)Hmgu>
- Agtrap (angiotensin II, type I receptor-associated protein): Agtrap<em1(IMPC)Mbp>/Agtrap<em1(IMPC)Mbp>
- Cdyl2 (chromodomain protein, Y chromosome-like 2): Cdyl2<em1(IMPC)Tcp>/Cdyl2<em1(IMPC)Tcp>
- Tor1a (torsin family 1, member A (torsin A)): Tor1a<tm1Calak>/Tor1a<tm1Calak> PMID:27168150
- Ap5m1 (adaptor-related protein complex 5, mu 1 subunit): Ap5m1<em1(IMPC)Mbp>/Ap5m1<em1(IMPC)Mbp>
- Marchf6 (membrane associated ring-CH-type finger 6): Marchf6<tm1b(EUCOMM)Hmgu>/Marchf6<tm1b(EUCOMM)Hmgu>
- Nufip1 (nuclear FMR1 interacting protein 1): Nufip1<em1(IMPC)Mbp>/Nufip1<+>
- Or5ar1 (olfactory receptor family 5 subfamily AR member 1): Or5ar1<tm1Hsak>/? PMID:28685774
- Kbtbd11 (kelch repeat and BTB (POZ) domain containing 11): Kbtbd11<em1(IMPC)Wtsi>/Kbtbd11<em1(IMPC)Wtsi>
- Cacna1a (calcium channel, voltage-dependent, P/Q type, alpha 1A subunit): Cacna1a<em1(IMPC)H>/Cacna1a<+>
- Spred3 (sprouty-related EVH1 domain containing 3): Spred3<em1(IMPC)Tcp>/Spred3<em1(IMPC)Tcp>
- Serac1 (serine active site containing 1): Serac1<em1(IMPC)Tcp>/Serac1<em1(IMPC)Tcp>
- Cacna2d1 (calcium channel, voltage-dependent, alpha2/delta subunit 1): Cacna2d1<em1(IMPC)Mbp>/Cacna2d1<em1(IMPC)Mbp>
- Adgb (androglobin): Adgb<em1(IMPC)Mbp>/Adgb<+>
- Pald1 (phosphatase domain containing, paladin 1): Pald1<em1(IMPC)Kmpc>/Pald1<em1(IMPC)Kmpc>
- Letmd1 (LETM1 domain containing 1): Letmd1<em1(IMPC)Kmpc>/Letmd1<em1(IMPC)Kmpc>
- Ltn1 (listerin E3 ubiquitin protein ligase 1): Ltn1<tm1b(EUCOMM)Hmgu>/Ltn1<+>
- Sstr1 (somatostatin receptor 1): Sstr1<em1(IMPC)Mbp>/Sstr1<em1(IMPC)Mbp>
- Sox4 (SRY (sex determining region Y)-box 4): Sox4<em1(IMPC)Mbp>/Sox4<+>
- Pank2 (pantothenate kinase 2): Pank2<em1(IMPC)Ccpcz>/Pank2<em1(IMPC)Ccpcz>
- Insig1 (insulin induced gene 1): Insig1<em1(IMPC)Ccpcz>/Insig1<em1(IMPC)Ccpcz>
- Atxn7l2 (ataxin 7-like 2): Atxn7l2<em1(IMPC)Mbp>/Atxn7l2<em1(IMPC)Mbp>
- Lrrc17 (leucine rich repeat containing 17): Lrrc17<em1(IMPC)Ccpcz>/Lrrc17<em1(IMPC)Ccpcz>
- Bmpr1b (bone morphogenetic protein receptor, type 1B): Bmpr1b<em1(IMPC)Mbp>/Bmpr1b<em1(IMPC)Mbp>
- Foxn4 (forkhead box N4): Foxn4<em1(IMPC)Ccpcz>/Foxn4<+>
- Prkra (protein kinase, interferon inducible double stranded RNA dependent activator): Prkra<em1(IMPC)H>/Prkra<em1(IMPC)H>
- Nhlrc3 (NHL repeat containing 3): Nhlrc3<em1(IMPC)Mbp>/Nhlrc3<em1(IMPC)Mbp>
- Fhod3 (formin homology 2 domain containing 3): Fhod3<em1(IMPC)Mbp>/Fhod3<+>
- Nkapd1 (NKAP domain containing 1): Nkapd1<em1(IMPC)Mbp>/Nkapd1<+>
- Brap (BRCA1 associated protein): Brap<em1(IMPC)Mbp>/Brap<+>
- Clcn6 (chloride channel, voltage-sensitive 6): Clcn6<em1(IMPC)Mbp>/Clcn6<em1(IMPC)Mbp>
- Gpr160 (G protein-coupled receptor 160): Gpr160<em1(IMPC)Mbp>/Gpr160<em1(IMPC)Mbp>
- Sfmbt2 (Scm-like with four mbt domains 2): Sfmbt2<em1(IMPC)Mbp>/Sfmbt2<+>
- Rtl5 (retrotransposon Gag like 5): Rtl5<em1(IMPC)Mbp>/Y
- Mid1 (midline 1): Mid1<em1(IMPC)Mbp>/Mid1<+>
- Ndrg3 (N-myc downstream regulated gene 3): Ndrg3<em1(IMPC)Mbp>/Ndrg3<+>
- Spag11a (sperm associated antigen 11A): Spag11a<em1(IMPC)Mbp>/Spag11a<em1(IMPC)Mbp>
- Creb3l2 (cAMP responsive element binding protein 3-like 2): Creb3l2<em1(IMPC)Ccpcz>/Creb3l2<+>
- Gpatch4 (G patch domain containing 4): Gpatch4<em1(IMPC)Ccpcz>/Gpatch4<em1(IMPC)Ccpcz>
- Skic3 (SKI3 subunit of superkiller complex): Skic3<em1(IMPC)Tcp>/Skic3<+>
